Disease: Puromycin Aminonucleoside Nephrosis
Species: Rattus norvegicus
Database: Rat Genome Database disease ontology annotations
Description: An experimental model of human minimal change disease (MCD) and focal segmental glomerulosclerosis (FSGS) generated by the dosing of rats with puromycin aminonucleoside. The resulting disease features proteinuria and podocyte ultrastructural changes.
Identifier: DOID:9006832
Synonyms: PAN; PAN nephrosis
Parent terms: is a nephrosis; is a Podocyte Diseases
Evidence codes: IDA direct assay; IEP expression pattern; IMP mutant phenotype

Genes annotated directly (14):
- Baiap2 (BAR/IMD domain containing adaptor protein 2): IEP PMID:17569780
- Podxl (podocalyxin-like): IDA PMID:19684413; IDA PMID:3976840
- Agt (angiotensinogen): IEP PMID:8446257
- Ace (angiotensin I converting enzyme): treatment, IMP PMID:3392211
- Acmsd (aminocarboxymuconate semialdehyde decarboxylase): IDA PMID:16711654
- Fas (Fas cell surface death receptor): IEP PMID:16152783
- Mmp2 (matrix metallopeptidase 2): IEP PMID:9175058
- Pak2 (p21 (RAC1) activated kinase 2): IEP PMID:20071462
- Ren (renin): IEP PMID:8446257
- Xdh (xanthine dehydrogenase): treatment, IEP PMID:26121320
- Nphs1 (NPHS1 adhesion molecule, nephrin): IEP PMID:21876538
- Cttn (cortactin): IEP PMID:19684413
- Apoe (apolipoprotein E): IEP PMID:8413767
- Actr2 (actin related protein 2): IEP PMID:19617259
